# hsa-miR-4318

Organism: Homo sapiens
Source: Harmonizome dataset TargetScan Predicted Nonconserved microRNA Targets
Set type: microRNA
Association: target gene-microRNA associations predicted using nonconserved miRNA seed sequences
Measurement: association by computational motif search

Genes (439):
LIMS1, CARF, CERS6, DCUN1D2, TRDN, HNRNPLL, RBBP9, GINS4, MAGEB6, CDADC1, RBPJ, ZNF274, TIAL1, MREG, PDZD11, DMXL1, CAMSAP2, DSG1, CREBZF, BICRAL, SLC6A14, STK39, NOTCH2NLA, DNAH5, ITGA10,
CDKN2AIP, ZNF398, POLR2J, RAB2A, DNAJC25, SNAP25, HCRTR1, HECTD2, SIK3, TMEM144, IGFBP5, GALNT11, P2RY1, GOLM2, INIP, UBE3A, F11, MAGEB4, ZNF215, ASXL1, UFL1, BMPR1B, CNR1, CHRNA5, MAGI3,
BAAT, VEGFC, CLIC2, WHAMM, TOX3, REG4, GEMIN5, OR7A5, UBA7, SGCB, DCAF8, ACAA2, MBL2, ZNF431, NUS1, CHCHD7, AS3MT, FN1, TBX3, CLDN10, SMAGP, MYO1D, BBS10, ADCYAP1R1, ZC3H7A,
NR2C1, RLIM, PAN2, USP51, CPM, TBP, COL5A1, PIGZ, ABCC9, DIP2B, UBE2L3, XPO4, CFAP97, RNF170, RTP1, SEC62, SRSF4, LCORL, BEND4, CDKN2B, INPP5F, TACR1, GARRE1, RNF207, PSORS1C1,
AP4S1, ESS2, PRDX2, PEX5L, PDPR, KDF1, C3orf36, DUOX2, ZNF543, FKBP5, POLR2J2, CD24, WFS1, MAPK7, STOX2, MCC, ZC3H12B, SLC9B2, LINC02915, NPAS2, P3H2, CHML, SGMS2, GMNC, TSHZ2,
MTURN, ATP8B2, CIT, SGCD, PARP16, FOXP3, VCL, CEP170, TUSC2, ARSJ, TIMM10B, TMEM184C, ZFP90, MED21, PUSL1, ZNF780B, DHX9, FATE1, KIAA1210, POP5, MYH15, MYOT, PSKH1, PARD3, RAB3IL1,
SRP14, CKAP2, SC5D, RUNDC1, ZNF280D, RICTOR, FHL5, GAB1, PSMB2, SLC71A1, DEFB132, MRPL22, EXOC8, MTHFD2L, PABPC5, HIGD1A, MAP3K20, RCN2, MBD5, CBX3, H3-5, LY75, PTPN3, ZNF670, SNX2,
TYRP1, SLC16A2, TBC1D23, ZNF582, ENOX1, GNAT1, AGA, ERI2, GPR85, CUL2, USP45, TBC1D30, WASHC2A, WASHC2C, DCANP1, ZIC1, PLPP5, ZNF586, TLR6, SSBP2, UCK1, CXCL8, MSS51, SRSF6, COG3,
SLC19A4P, FCMR, PPP1R3D, NYX, RABL3, CDC42EP3, PRMT2, KCNA2, GK, HOXD3, KLHL4, ABCD3, CTAGE1, ZNF317, ZDHHC11, AOX1, SHPK, SLC35D4, AIMP1, ARHGEF35, CYP51A1, ZYG11B, ZNF41, PSMD3, CERS3,
RAD51D, E2F2, LHFPL2, MTO1, DNAJC15, SEC23A, HOOK1, CLSPN, CXCL12, KAT14, INSL5, LARP1B, PRDX3, SEC63, HACD4, API5, B3GAT1, PEG3, MYLK, GK5, GPRIN1, DTNA, DDX21, PRDM10, FADS6,
ZNF331, TTC19, TMEM18, SLC45A4, SH2D5, ZNF8, PIGM, ADGRA2, LHFPL3, PAICS, BCLAF1, TOMM20L, FZD1, CHRM5, NMNAT2, FMR1, TRIM40, MEIOC, NCAM1, UBR2, TNFRSF10D, PAM, GPLD1, RABGEF1, HMGB1,
ASXL3, CPAP, MBNL3, C4orf46, ZFTA, VAX1, TMEM229A, ZC4H2, BRAT1, SNRPD1, SRRM1, ELF3, RAB27B, ENDOU, ST13, DPH7, BMP3, SHANK2, NUDT4, SAMSN1, ABTB3, FCRL4, CIRBP, PAK5, TTC39C,
TSLIG3A, MAK, TSPAN2, ARMH4, ZNF649, SIKE1, HLA-DOB, PLPPR1, KCNJ5-AS1, DQX1, ABCB5, CDK5RAP2, LINC01205, BEST3, PDE4C, PTGIR, MBTD1, ANKRD36B, BTNL9, TAF1C, MRPL10, LRRC4, RERG, TMOD2, ZNF507,
USP38, SLC26A2, CDCA7L, SELENOI, CFAP161, SEC22B, RNF43, SINHCAF, RUFY2, IL33, SMC4, GGPS1, SUSD4, ZMAT3, ASCC3, TMEM167B, C6orf89, OGFOD2, AIRIM, B4GALT6, ZNF654, TLR2, EDEM3, GALNT12, TMEM242,
ZSCAN31, MARS2, TMEM74, ZFP3, GLRX, FAM228A, STARD9, SLC7A6OS, PML, ANO4, ZWILCH, RNF169, SIRPB1, SMAP2, VEGFD, ITM2B, KDM7A, SEPTIN10, C11orf91, SGSM3, HRH1, JAK2, ZSCAN12, LUZP2, MEOX2,
CCNE2, ZNF347, SRPX2, MGST3, GTPBP10, PLG, RDH11, HAO1, TAFA1, CYP4F2, TUBGCP5, CYLC2, COPB2, MEGF10, SIM1, SLC38A10, ADD2, CYP4F3, MED1, DUS4L, NR3C1, TXNL4B, PRAME, CCL2, GNA14,
TRIM24, TM4SF1, DEFB118, EIF5B, ZNF19, ATXN7L1, PRPF38B, MACF1, UBXN10, SLC26A11, KDM3B, VNN1, CYBRD1, ZNF510, GLI3, ACOT9, ACAT1, RNF213, UBE2Q2, PLEKHG5, YARS1, SND1, USP7, GLYCTK, KDM4C,
XKR4, SAG, NFAT5, SLC25A20, SYNPO2, TPM3, RPS7, LIMD2, RPS6KA6, SLK, GEMIN8, METTL4, FCHO2, TNFRSF9

Link: http://www.targetscan.org/cgi-bin/targetscan/vert_70/targetscan.cgi?mirg=hsa-miR-4318
